RIM
Caenorhabditis elegans, WormBase anatomy annotations

Neuron class of two interneuron motoneurons that innervate muscles in the head via NMJs in the nerve ring.

Identifier: WBbt:0005835
Parent terms: is a nerve ring neuron; is a head motor neuron
Child terms with annotated genes: RIML (466); RIMR (343)
Further genes annotated only to more specific terms: 368

Genes expressed here: enriched, WBPaper00050990 (268):
cfz-2, Y52B11A.11, madd-3, C12D5.4, glb-6, sydn-1, dmsr-3, rig-5, C09G1.4, C01G5.4, rpi-2, lgc-46, scd-2, cdh-1, Y53F4A.2, Y23H5A.2, T02E1.6, C24D10.5, irld-14, T28H10.1, pll-1, nssp-46, C24A11.1, srt-7, nspc-4,
frpr-18, dmsr-6, cku-70, arrd-16, tig-2, F45E1.2, spp-26, prom-1, efn-4, Y111B2A.2, Y87G2A.20, fnci-1, slo-1, rab-11.2, dyf-5, F09E5.9, Y54G11A.14, npr-4, C32E8.12, elo-8, F31B12.3, npr-29, M04C7.4, nspd-3, eipr-1,
nlp-70, glb-19, Y57A10C.9, hot-8, snpc-1.2, Y49A10A.2, ZC412.5, ZK1098.9, BE10.1, Y46D2A.1, acr-12, mppa-1, F36D1.9, cpb-1, C06A12.3, Y32G9B.1, smc-3, M05D6.8, zyg-1, F19C7.4, F23C8.3, tofu-6, nssp-39, mina-1, F54B3.4,
Y37F4.1, taf-7.2, K09G1.2, M04G7.1, F41G3.10, nspc-3, klc-1, dop-5, set-19, enu-3.5, F49B2.7, frpr-14, lgc-53, Y54G2A.16, srp-2, frpr-21, F28H6.4, ptr-12, ZK994.6, egl-36, elmd-1, F08G12.1, clc-7, gbb-2, C41H7.2,
ugt-29, npr-23, acc-4, C01G10.14, F36H12.4, nspc-1, ntr-2, sro-1, F54F7.3, R10D12.6, Y73F4A.1, C56A3.8, rig-3, T05A10.6, enri-2, F41E6.1, del-1, ZK721.3, lsm-4, sto-6, ins-11, cyp-13A8, cylc-2, mbtr-1, Y62H9A.3,
T01C1.4, hmg-20, nspa-6, K07A1.13, acdh-13, cyp-14A1, nssp-80, C36H8.1, enu-3.2, sfxn-2, F40D4.13, F59A7.2, B0348.2, inx-22, chtl-1, slcf-2, elli-1, F08B4.8, hst-3.2, ins-13, Y39F10C.1, Y47D3A.34, K10C2.12, sulp-1, Y73B6BL.288,
C37H5.13, tpp-2, tfg-1, kqt-1, nlr-1, zfr-1, spg-7, F52F10.2, pdk-1, ahr-1, T26E3.10, F45G2.7, trp-2, spe-15, R12B2.3, nep-11, Y43F8B.28, ZK909.6, ddn-2, gly-12, sphr-1, H04M03.12, C46A5.6, tmem-39, K11H12.9,
F10G7.10, Y51B9A.7, ttr-7, xpd-1, pept-3, nlp-56, C07G3.10, twk-17, enu-3.4, twk-16, gst-9, bath-30, C45G9.12, dbd-15, Y54G11A.3, ceh-24, nspc-2, nca-2, W02D9.7, F52D10.4, twk-39, rde-10, glb-22, zig-4, ipp-5,
glb-7, tbx-34, T13F3.8, npr-32, R148.5, lin-8, lgc-39, arrd-26, C06G4.4, F27C1.4, mcm-2, K01A6.4, K07H8.5, wshc-4, pph-6, F53A2.3, F59A7.5, C47E8.3, F43G9.21, F08C6.5, F36D1.12, Y22D7AL.7, Y113G7C.1, Y47G6A.3, ceh-6,
rab-37, nssp-29, enu-3.6, R07B7.2, glc-3, M05B5.7, F17A9.4, F46C3.7, tmem-132, ser-4, F16B3.3, nspa-4, gpr-158, ceh-17, T23G11.1, C45H4.14, R10E9.2, C39F7.1, ecps-1, F52H2.1, Y14H12B.2, F21A3.2, C10C6.7, T23F2.2, Y73B3A.4,
nspa-7, Y76B12C.9, EGAP5.1, D1081.4, ksr-1, msp-65, erh-2, T10D4.6, Y54F10AM.11, F47B3.4, prhg-1, immp-1, ubc-17, F47F2.1, Y9D1A.1, R09E10.13, Y49F6B.8, npr-35

Genes expressed here: enriched, WBPaper00050990; WBPaper00061651 (7):
nmr-2, Y106G6G.2, R12G8.1, glr-5, dop-2, kvs-1, glb-29

Genes expressed here: enriched, WBPaper00061651 (104):
- 21ur-7131 (ncRNA)
- abts-3 (Bicarbonate transporter-like transmembrane domain-containing protein)
- acr-3 (Acetylcholine receptor subunit beta-type acr-3)
- acr-6 (AcetylCholine Receptor)
- agr-1 (Agrin)
- aldo-1 (Fructose-bisphosphate aldolase 1)
- bug-1 (EGF-like domain-containing protein)
- bus-6 (Phosphatidylinositol-4,5-bisphosphate 4-phosphatase)
- C05D12.7 (uncharacterized protein)
- C16B8.2 (uncharacterized protein)
- C36A4.12 (pseudo)
- cal-2 (EF-hand domain-containing protein)
- cat-1 (Major facilitator superfamily (MFS) profile domain-containing protein)
- ceh-27 (Homeobox domain-containing protein)
- cex-1 (Calexcitin-1)
- col-89 (Nematode cuticle collagen N-terminal domain-containing protein)
- cpna-5 (Copine family protein 5)
- ctc-1
- ctc-2
- ctc-3
- cutl-14 (ZP domain-containing protein)
- dkf-2 (Serine/threonine-protein kinase dkf-2)
- dmd-5 (Doublesex- and mab-3-related transcription factor dmd-5)
- eat-4 (Major facilitator superfamily (MFS) profile domain-containing protein;putative vesicular glutamate transporter eat-4)
- egl-21 (Carboxypeptidase E)
- egl-30 (Guanine nucleotide-binding protein subunit alpha)
- F09E10.7 (DUF4440 domain-containing protein)
- F23H12.7 (Inner membrane protein)
- F36D4.1 (BLOC-1-related complex subunit 7)
- F43C9.2 (Calmodulin;EF-hand domain-containing protein)
- F44E5.4 (Heat shock protein 70)
- F44E5.5 (Heat shock protein 70)
- F46B6.9 (uncharacterized protein)
- F53B7.4 (Low-density lipoprotein receptor domain class A)
- F59A7.14 (ORF3)
- F59B8.1 (Daxx;SPX domain-containing protein;uncharacterized protein)
- fbxa-4 (F-box domain-containing protein)
- fbxa-42 (F-box domain-containing protein)
- fbxc-34 (F-box domain-containing protein)
- flp-19 (WANQVRF-amide)
- flp-28 (FMRF-Like Peptide)
- flp-7 (TPMQRSSMVRF-amide 2)
- gcy-22 (Receptor-type guanylate cyclase gcy-22)
- glr-1 (Glutamate receptor 1)
- gpd-3 (Glyceraldehyde-3-phosphate dehydrogenase 3)
- H35B03.1 (START domain-containing protein)
- hsp-16.11 (Heat shock protein Hsp-16.1/Hsp-16.11)
- hsp-16.2 (Heat shock protein hsp-16.2;SHSP domain-containing protein)
- hsp-16.41 (Heat shock protein Hsp-16.41)
- K01C8.2 (CC domain-containing protein)
- kin-1 (cAMP-dependent protein kinase catalytic subunit)
- lap-2 (Putative aminopeptidase W07G4.4)
- lgc-47 (Ligand-gated ion channel 50)
- lin-11 (Protein lin-11)
- linc-11 (ncRNA)
- M7.12 (aralkylamine N-acetyltransferase)
- mcp-1 (GDP-D-glucose phosphorylase 1)
- mdl-1 (Mad-like protein 1)
- MTCE.33
- ncs-2 (Neuronal calcium sensor 2)
- ncs-5 (EF-hand domain-containing protein)
- ND5 (NADH dehydrogenase subunit 5)
- nlp-13 (Neuropeptide-Like Protein)
- nlp-21 (Neuropeptide-Like Protein)
- nlp-40 (Peptide P4)
- nlp-41 (Neuropeptide-Like Protein)
- nlp-48 (Neuropeptide-Like Protein)
- nlp-52 (Neuropeptide-Like Protein)
- nlp-57 (Neuropeptide-Like Protein)
- nlp-59 (Neuropeptide-Like Protein)
- nssp-64 (neuronal small secreted protein)
- nssp-82 (Neuropeptide-Like Protein)
- oct-1 (Organic cation transporter 1)
- odr-2 (Homolog of Odr-2 (Two);Protein quiver;Protein sleepless)
- pccb-1 (Propionyl-CoA carboxylase beta chain, mitochondrial)
- pde-4 (Phosphodiesterase;putative 3',5'-cyclic-AMP phosphodiesterase pde-4)
- pgal-1 (putative peptidyl-alpha-hydroxyglycine alpha-amidating lyase pgal-1)
- pghm-1 (putative peptidylglycine alpha-hydroxylating monooxygenase 1)
- pkc-2 (Protein kinase C;Protein kinase C-like 2)
- prdx-2 (Peroxiredoxin prdx-2)
- sbt-1 (Neuroendocrine protein 7B2)
- slc-17.2 (putative transporter slc-17.2)
- slfl-5 (Tr-type G domain-containing protein)
- snet-1 (Protein snet-1)
- snt-4 (C2 domain-containing protein)
- srg-64 (Serpentine receptor class gamma)
- stg-1 (STarGazin (mammalian calcium channel) homolog)
- sto-5 (Band 7 domain-containing protein)
- T20B3.14 (Neuropeptide-Like Protein)
- tdc-1 (Tyrosine decarboxylase)
- tent-5 (polynucleotide adenylyltransferase)
- tftc-3 (TPR_REGION domain-containing protein)
- tpan-1 (Antitoxin)
- trp-1 (Transient receptor ion channel domain-containing protein;Transient-receptor-potential-like protein)
- ugt-50 (Putative UDP-glucuronosyltransferase ugt-50;UDP-glucuronosyltransferase;glucuronosyltransferase)
- unc-54 (Myosin-4)
- Y53F4B.45 (ncRNA)
- Y54E10BL.3 (CcoQ/FixQ family Cbb3-type cytochrome c oxidase assembly chaperone)
- Y6B3B.7 (Activin_recp domain-containing protein)
- ZC449.4 (Ac108)
- zig-8 (Zwei Ig domain protein zig-8)
- ZK353.10 (Cell division protein FtsL)
- ZK380.6 (uncharacterized protein)
- ZK470.1 (Mpv17-like protein 2)
